# alveolar soft part sarcoma

Organism: Rattus norvegicus
Source: Alliance of Genome Resources disease annotations
Evidence codes: IEA electronic annotation

A soft tissue cancer that is a slow growing tumor of an unknown origin that effects children and effects young adults.

Associated genes (1):
- Aspscr1 (ASPSCR1 tether for SLC2A4, UBX domain containing): implicated via orthology, IEA based on ASPSCR1 (Hsa)

Identifier: DOID:4239
Synonyms: adult alveolar soft part sarcoma; ASPS; childhood alveolar soft part sarcoma; pediatric alveolar soft part sarcoma
Parent terms: is a sarcoma; is a skeletal muscle cancer; is a Muscle Tissue Neoplasms
